# melatonin biosynthetic process

Organism: Danio rerio
Source: Gene Ontology annotations
Aspect: biological process
Evidence codes: IBA biological aspect of ancestor

The chemical reactions and pathways resulting in the formation of melatonin (N-acetyl-5-methoxytryptamine).

Genes annotated directly (1):
- asmt (acetylserotonin O-methyltransferase): involved in, IBA

Identifier: GO:0030187
Synonyms: melatonin anabolism; melatonin biosynthesis; melatonin formation; melatonin synthesis
Parent terms: is a melatonin metabolic process; is a indole-containing compound biosynthetic process; is a hormone biosynthetic process
